Gene list: PMC11669947-JCSM-16-e13672-s001.pdf-134-HOXA10_HOXA10
Species: Homo sapiens
Database: Harmonizome dataset Rummagene Transcription Factor Associations 2026
Study: PMC11669947
Set type: transcription factor
Association: gene-transcription factor associations from automated text-mining of biomedical literature
Measurement: association by text-mining

Genes (34):
- POLR2J (RNA polymerase II subunit J)
- GTF2IRD2B (GTF2I repeat domain containing 2B)
- DMTN (dematin actin binding protein)
- CLIC5 (CLIC family member 5)
- PDE4DIP (phosphodiesterase 4D interacting protein)
- ABHD1 (abhydrolase domain containing 1)
- NODAL (nodal growth differentiation factor)
- CLYBL (citramalyl-CoA lyase)
- KCNS3 (potassium voltage-gated channel modifier subfamily S member 3)
- POLE (DNA polymerase epsilon, catalytic subunit)
- LEAP2 (liver enriched antimicrobial peptide 2)
- THAP9 (THAP domain containing 9)
- RMND5A (required for meiotic nuclear division 5 homolog A)
- PIP4K2B (phosphatidylinositol-5-phosphate 4-kinase type 2 beta)
- ANKRD40 (ankyrin repeat domain 40)
- KHDRBS3 (KH RNA binding domain containing, signal transduction associated 3)
- SCN7A (sodium voltage-gated channel alpha subunit 7)
- NUDT3 (nudix hydrolase 3)
- EML1 (EMAP like 1)
- IKZF4 (IKAROS family zinc finger 4)
- FRAS1 (Fraser extracellular matrix complex subunit 1)
- ST3GAL1 (ST3 beta-galactoside alpha-2,3-sialyltransferase 1)
- POPDC3 (popeye domain cAMP effector 3)
- CACNG1 (calcium voltage-gated channel auxiliary subunit gamma 1)
- RPL29 (ribosomal protein L29)
- LPIN1 (lipin 1)
- TAF3 (TATA-box binding protein associated factor 3)
- IFNLR1 (interferon lambda receptor 1)
- ZNF25 (zinc finger protein 25)
- PRRG1 (proline rich and Gla domain 1)
- RXRG (retinoid X receptor gamma)
- BTBD6 (BTB domain containing 6)
- NCOA3 (nuclear receptor coactivator 3)
- FAM53C (family with sequence similarity 53 member C)
